GO term: RNA-3'-phosphate cyclase activity
Species: Pseudomonas aeruginosa PAO1
Database: Gene Ontology annotations
Description: Catalysis of the reaction: ATP + RNA 3'-terminal-phosphate = AMP + diphosphate + RNA terminal-2',3'-cyclic-phosphate.
Identifier: GO:0003963
Parent terms: is a cyclase activity; is a ligase activity, forming phosphoric ester bonds; is a catalytic activity, acting on RNA
Aspect: molecular function
Evidence codes: IBA biological aspect of ancestor; IEA electronic annotation

Genes annotated directly (1):
- rtcA (RNA 3'-terminal-phosphate cyclase): enables, IEA; IBA
